Organism: Danio rerio
Source: Alliance of Genome Resources disease annotations
Evidence codes: IEA electronic annotation

Associated genes (17):
- ak3 (adenylate kinase 3): marker via orthology, IEA based on AK3 (Hsa)
- cd40lg (CD40 ligand): marker via orthology, IEA based on CD40LG (Hsa)
- cd79b (CD79b molecule, immunoglobulin-associated beta): implicated via orthology, IEA based on CD79B (Hsa)
- cd86 (CD86 molecule): implicated via orthology, IEA based on CD86 (Hsa)
- dre-mir-21-1 (microRNA 21-1): marker via orthology, IEA based on MIR21 (Hsa)
- dre-mir-21-2 (microRNA 21-2): marker via orthology, IEA based on MIR21 (Hsa)
- irf4a (interferon regulatory factor 4a): implicated via orthology, IEA based on IRF4 (Hsa)
- irf4b (interferon regulatory factor 4b): implicated via orthology, IEA based on IRF4 (Hsa)
- irf4l (interferon regulatory factor 4 like): implicated via orthology, IEA based on IRF4 (Hsa)
- myca (MYC proto-oncogene, bHLH transcription factor a): marker via orthology, IEA based on MYC (Hsa)
- mycb (MYC proto-oncogene, bHLH transcription factor b): marker via orthology, IEA based on MYC (Hsa)
- pon1 (paraoxonase 1): implicated via orthology, IEA based on PON1 (Hsa)
- ptpn22 (protein tyrosine phosphatase non-receptor type 22): implicated via orthology, IEA based on PTPN22 (Hsa) | marker via orthology, IEA based on PTPN22 (Hsa)
- ror1 (receptor tyrosine kinase-like orphan receptor 1): implicated via orthology, IEA based on ROR1 (Hsa)
- rps15 (ribosomal protein S15): implicated via orthology, IEA based on RPS15 (Sce)
- stat3 (signal transducer and activator of transcription 3 (acute-phase response factor)): marker via orthology, IEA based on STAT3 (Hsa)
- tnfsf13 (TNF superfamily member 13): implicated via orthology, IEA based on TNFSF13 (Hsa)

Further genes annotated to more specific terms (4):
- gpx1a (glutathione peroxidase 1a)
- gpx1b (glutathione peroxidase 1b)
- il1fma (interleukin-1 family member A)
- jak3 (Janus kinase 3 (a protein tyrosine kinase, leukocyte))

Disease: chronic lymphocytic leukemia
A lymphocytic leukemia characterized by over production of B-cells and their accumulation in bone marrow and blood.
Identifier: DOID:1040
Synonyms: B-cell chronic lymphocytic leukaemia; chronic lymphatic leukaemia; chronic lymphatic leukemia; chronic lymphocytic leukaemia; chronic lymphoid leukemia; CLL
Parent terms: is a lymphoma; is a lymphoid leukemia
Child terms with annotated genes: prolymphocytic leukemia (1); hairy cell leukemia (3)
